IGR39
Homo sapiens, Harmonizome dataset CCLE Cell Line Gene CNV Profiles

Set type: cell line
Association: gene-cell line associations by copy number variation of gene across cell lines
Measurement: copy number variation by microarray

High copy number (1239):
NCS1, FCHSD1, HDAC3, LOC100505658, RELL2, ARAP3, DIAPH1, LIMK2, STEAP1B, PSG4, LOC284344, PSG5, KIF9-AS1, ARRDC3-AS1, ARRDC3, POLR3G, LYSMD3, MBLAC2, CENPK, PPWD1, CETN3, RGS7BP, LINC00486, RNF180, SREK1,
POU5F2, MIR2277, NR2F1-AS1, NR2F1, TRAPPC13, TRIM23, KGD4, SREK1IP1, LOC100303749, LARGE1, HTR1A, KIAA0825, SHISAL2B, PIK3R1, GPR150, RFESD, FAM81B, LINC01554, SPATA9, GLRX, RHOBTB3, MIR9-2, TMEM161B-DT, TMEM161B, SLC30A5,
ELL2, CAST, ERAP1, ERAP2, LIX1, NBEAL1, RIOK2, PCSK1, LNPEP, MTMR3, CCNH, MIR4280, RASA1, CENPH, MIR3660, CCNB1, SGTB, LRRC70, DIMT1, CCDC125, TAF9, RAD17, ADGRV1, ENC1, SNORD138,
COX7C, ARSK, ZNF366, MIR9-2HG, MIR583, CWC27, CD180, NLN, DUBR, MIR4804, TNPO1, MIR4803, MAP1B, PTCD2, MRPS27, LMO3, BDP1, CDK7, ADAMTS6, IPO11, MCTP1, SCARNA18, MIR3977, TMEM167A, XRCC4,
GFM2, NSA2, MEF2C, MARVELD2, KIF2A, BTF3, FOXD1, ERBIN, PMCHL2, MCM5, SKIC3, HAPLN1, FER, VCAN, TENT2, CMYA5, ARB2A, TSLP, MCCC2, NBPF22P, GCNT4, ACOT12, RPS23, LINC01023, SMIM15,
JMY, HOMER1, FAM169A, ERCC8, SLC25A46, UTP15, ANKRA2, TMEM174, TMEM171, MTX3, THBS4, PSD3, EPB41L4A-AS2, CBLIF, OR4D11, OR4D9, OR4D10, EPB41L4A-AS1, SNORA13, POC5, POLK, CARTPT, AGAP7P, OR5A2, OR5AN1,
OR5A1, OR4D6, STARD4, ZCCHC9, FAM151B, ZFYVE16, ANKRD34B, LOC644936, CRSP8P, SERINC5, MIR204, NREP-AS1, ATP6AP1L, ANKRD31, LINC03122, MPEG1, DTX4, FAM111B, FAM111A, MS4A2, OOSP2, MS4A3, TMEM232, TCN1, MS4A8,
FAM194C, MRPL16, OR10V2P, BHMT, BHMT2, MIR5003, SMC5-DT, ATG10, MS4A10, MS4A15, MIR563, ARHGEF28, ANKRD28, STX3, LOC100289673, OR10V1, MAN2A1, MOB2, EDIL3, PJA2, EPB41L4A, HMGCR, SYT15, WDR36, GPRIN2,
FCHO2, CEMIP2, C9orf57, RAB9BP1, GDA, MIR3162, RASGRF2, MTRNR2L2, DHFR, ARSB, RGMB-AS1, PART1, SMAD5-AS1, LOC340074, SLC25A48, IL9, CATSPER3, C5orf24, PITX1, CAMLG, DDX46, MIR4461, TXNDC15, PCBD2, MACROH2A1,
OR6Q1, MS4A7, MS4A14, LINC00301, MS4A5, MS4A12, MS4A13, MS4A6A, MS4A6E, APC, MS4A1, SEC24A, DMGDH, GLYATL1, SLC15A3, CD5, TMEM109, VPS37C, CD6, TMEM132A, PRPF19, ZP1, CCDC86, PTGDR2, FBXL17,
KLF9, SMC5, TMEM38B, NREP, CRHBP, AGGF1, ZBED3, SNORA47, STARD4-AS1, LOC389332, C9orf152, OSBP, PATL1, MAMDC2, BRINP1, PALM2AKAP2, OR5M10, OR9Q2, ABHD17B, ZFAND5, C9orf85, MSH3, ZNF462, P4HA2, CERT1,
IL3, CSF2, ACSL6, RGMB, RASEF, LOC100289230, MIR1289-2, NEUROG1, CXCL14, ELOVL7, CHD1, DCANP1, TIFAB, FSTL4, LINC02900, MS4A4A, MINAR2, OR10W1, OR1S1, OR1S2, VTRNA2-1, OR10Q1, TGFBI, SSBP2, ZSWIM6,
FAM174A, OR5B17, HEXB, RFK, RPSAP9, DDX4, OR9I1, LECT2, PGA3, TLR4, BTBD18, SELENOH, OR9Q1, FKTN, TAL2, GLYATL2, S100Z, F2R, NCRUPAR, MIR32, ABITRAM, TMC1, LOC100133050, F2RL2, CNTF,
GLYAT, CTNNAL1, ZFP91, ZFP91-CNTF, OR5M11, OTP, ZBED3-AS1, TXNDC8, TBCA, PRG2, P2RX3, SLC43A1, RTN4RL2, TRPM3, SLC46A2, APLNR, MIR874, SCAMP1, TLE4, TIMM10, CAMK4, RAD23B, KLF4, LHFPL2, SNORA70C,
ACTL7B, ACTL7A, SMAD5, PTPN3, GIN1, PPIP5K2, ELP1, ST8SIA4, DEPDC1B, OR5B3, OR5B2, OR5B12, OR5B21, UBE2L6, SMTNL1, FNIP1, RAPGEF6, MIR3936HG, PDLIM4, MIR3936, SLC22A4, MIER3, UBE2B, SLCO4C1, CDKL3,
SPZ1, SETD9, SLCO6A1, NUDT12, HSPA4, MIR548AU, ALDH1A1, WHRN, ATP6V1G1, MIR4633, ISOC1, TRIM32, NMRK1, WDR41, PDE8B, MYOT, NPY6RP, FOXB2, ADAMTS19, MIR4460, HNRNPA0, KLHL3, SPOCK1, MIR3661, TMED7,
TICAM2, TMED7-TICAM2, OSTF1, FEM1C, TGFBR1, UBQLN1, IL4, CCNI2, IL13, SEPTIN8, FRMPD2, KIF3A, ALG2, SEC61B, IDNK, SKP1, C5orf15, VDAC1, PPP2CA, TLE1, TXN, PGA4, FBXL21P, C9orf40, CARNMT1,
SSRP1, CNOT12, LPXN, KCNN2, NDUFAF2, TSSK1B, ESM1, COL15A1, GZMA, C9orf153, AFF4, TUT7, ISCA1, PSAT1, SOWAHA, UQCRQ, GDF9, SHROOM1, LEAP2, VWCE, MED19, TMX2, ZDHHC5, FRRS1L, TMEM245,
JADE2, YTHDC2, SLC38A9, OR5M1, F2RL1, C5, TRPC7, TMEM268, IL6ST, OR5M8, PRG3, SLC43A3, EPB41L4B, RFPL4A, LRRC55, CLP1, SERPING1, VPS13A-AS1, RORB, PPP3R2, RNF20, RAB14, ZCCHC10, HINT1, LYRM7,
ANP32B, GCNT1, MIR147A, PCA3, CDC42SE2, VPS13A, ZFP37, SLC22A5, IL5, PRUNE2, IL31RA, CKMT2, MACIR, CKMT2-AS1, INIP, HSDL2, KIF12, AMBP, FSD1L, ZNF618, AKNA, WNT8A, FAM53C, GFRA3, FAM13B,
CDC25C, REEP2, SLC27A6, SLC31A2, PKD2L2, FKBP15, MIR455, CHSY3, GALNT12, GNA14, XTBD1, TCF7, RAD50, CTNND1, KIAA1958, SNX30, MIR130A, YPEL4, SPATA31D5P, SPATA31D4, SPATA31D3, SPATA31D1, GZMK, GPX8, LPAR1,
PGA5, HSD17B4, CNTRL, FBXW2, LOC100288842, TNFSF8, PSMD5, SAR1B, CDC20B, MIR449C, MIR449B, MIR449A, OR5AP2, OR5AR1, OR9G1, OR9G9, DTWD2, ANKS6, CUTALP, PAM, PHF19, TRPM6, LOC100505478, AP3B1, MUSK,
POLE3, ALAD, HDHD3, ACTBL2, TDRD7, TMOD1, OR5M9, OR5M3, OR9G4, BSPRY, FAM170A, RGS3, C9orf43, PGAP4, OR4C11, LOC286359, NUTM2G, CCDC112, MCIDAS, CCNO, PGGT1B, STOM, GRIN3A, PRPF4, RNF183,
GSN, TRAF1, HEMGN, TRMO, ANKRD55, XPA, NCBP1, WDR31, ASTN2-AS1, TRIM14, NANS, FOXE1, SNCAIP-AS3, LINC00474, MEGF9, CDK5RAP2, CARINH, IRF1, AGTPBP1, ORM2, TNC, MAP3K1, BAAT, ZNF189, MRPL50,
ALDOB, TNFAIP8, CDC23, KIF20A, TMEFF1, CAVIN4, SVEP1, BRD8, OR8J1, PRRC1, OR8K1, PHAX, SPMIP10, SMC2, CTXN3, MTREX, REEP5, MAST4, CDC26, EGR1, MIR5687, RNF138P1, SLC31A1, PLPP1, PPIC,
PRDM6, LOC100505841, SNCAIP, SNX24, SRP19, HNRNPK, QNG1, RMI1, MIR7-1, ZNF474, TNFSF15, GKAP1, COL27A1, MSANTD3, PRR16, GPBP1, SRFBP1, FTMT, SUSD1, OR1L4, OR5AK2, OR1B1, OR1L3, OR1Q1, PTGS1,
LOC440173, LOC494127, GAS1, LINC02872, LOC100506834, TMX2-CTNND1, DHX29, GOLM1, SLC71A3P, MRRF, OR2K2, FRMD3, OR1L1, GNG10, OR8U3, PRKACG, TMEM252, FXN, DNAJC25, DNAJC25-GNG10, CTSV, GAS2L1P2, MEGF10, OR1J4, OR1J2,
OR1J1, OR1L8, OR1N2, OR1N1, DELEC1, TSTD2, CCDC180, PABIR1, GGTA1P, ZNF510, EFNA5, OR8U1, LRRC37A5P, CTSL3P, SEMA6A, CTSL, DMXL1, STX17, ERP44, MSANTD3-TMEFF1, ARL14EPL, DCP2, MIR4668, STX17-AS1, SLC28A3,
PLPPR1, OR8H1, OR8K3, ZNG1F, FOXD4L6, TEX10, GRAMD2B, ETF1, OR13C8, SNORD63, SNORA74A, SNHG4, NME5, HSPA9, OR13C4, TBC1D2, OR13C3, OR13F1, MARCHF3, C5orf63, LMNB1, ALDH7A1, OR5T1, CDO1, ATG12,
CEP120, CORO2A, RABEPK, DAPK1, PPP6C, LOC441454, SNX2, SCAI, LOX, OR13D1, LOC440896, FAM225A, LOC286367, OR13C9, NIPSNAP3A, NIPSNAP3B, YIPF5, FAM225B, OR5AK4P, CSNK1G3, FBN2, FLJ20518, CEP78, OR5C1, OR1K1,
OR1L6, SPINT4, MIR601, CRB2, MIR181B2, MIR181A2, NAA35, ZNF483, MIR181A2HG, PCSK5, LHX6, RBM18, ANXA1, DAB2IP, GOLGA1, LOC389765, HABP4, SUGT1P4-STRA6LP-CCDC180, LOC100499484, LHX2, SHOC1, OLFML2A, PAPPA, SPATA31E1, CTSLP8,
LOC392364, ZBTB34, LOC729080, PCDH12, OR5T3, UGCG, CYLC2, LVRN, ADGRD2, NR5A1, LMX1B, LOC100129034, PSMB7, GNPDA1, RNF14, LRRTM2, ZNF782, LOC100132781, SPINK1, PGM5-AS1, LINC01501, DIRAS2, LOC441455, PRXL2C, BANCR,
MIR4478, PBX3, SPIN1, NRON, MVB12B, OR4C15, S1PR3, ANKRD20A4P, HSPB3, LOC286238, NXNL2, MIR4289, SNORD90, PDCL, RC3H2, ZBTB26, MIR600HG, ZBTB6, MIR600, MIR4290, STRBP, GPR21, LOC286370, RABGAP1, ZBTB43,
ECPAS, SPINK9, PTGR1, CFAP95-DT, PTBP3, TTLL11, GABBR2, CFAP95, PTAR1, ARPC5L, RPL35, HSPA5, SLC12A2, CDC14B, LINC00992, ZNF367, ARHGAP26-AS1, DELE1, MAMDC2-AS1, SPATA31C2, CKS2, MIR3153, SECISBP2, CDK20, LOC158434,
SHC3, NTRK2, HMHB1, SLC35D2, HSD17B3, WDR38, PCDH1, SLC12A2-DT, ZNF883, OR4C46, IARS1, NEK6, LINC00475, LOC100128076, ECSCR, STING1, RBM22, SYNPO, UBE2D2, C5orf46, SCGB3A2, DCTN4, PAIP2, SPTLC1, CTNNA1,
MORN5, OR4A15, MATR3, NFIL3, SIL1, SNORA84, MIR3651, UNQ6494, MIR3910-1, MIR3910-2, OR4C16, ENTREP1, NR6A1, LOC100129316, ZNF608, IK, CD14, DND1, MIR3655, WDR55, NDUFA2, TMCO6, ARHGAP26, HARS1, HARS2,
ZMAT2, VTRNA1-3, VTRNA1-2, VTRNA1-1, AUH, NDST1, SPINK14, SPINK6, SPINK7, CD74, SEMA4D, NOL8, IQGAP2, MAPKAP1, SPRY4, PHKB, OR4C6, ANGPTL2, NDFIP1, OMD, GADD45G, MIR5197, LINC00092, NR3C1, CXXC5,
LOC158435, TRIM51HP, TRIM48, INVS, SNX18, SPINK13, NR4A3, DNAJC18, PGM5, JAKMIP2, OR4A5, MZB1, SLC23A1, PROB1, SPATA24, AP3S1, KIF27, IGIP, NDUFA8, ABCA1, OR4A16, LOC100507346, STK32A, TCOF1, RPS14,
MIR4670, GAPVD1, LOC729737, MIR581, OR8U8, APBB3, SLC35A4, DPYSL3, JAKMIP2-AS1, ERCC6L2-AS1, GLIPR1L1, GLIPR1L2, FBXO38, PDXDC2P-NPIPB14P, MCC, MYOZ3, C9orf50, NTMT1, ASB6, PLAG1, PURA, DENND1A, LOC100128361, ANKRD19P, BICD2,
IPPK, EIF4EBP3, SRA1, FGF7P6, CDX1, PPP2R2B-IT1, SLC6A7, ARSI, CAMK2A, GAPT, SPINK5, AVPR1A, RALGPS1, OR4S2, ROR2, IL17B, ERCC6L2, GRPEL2, PSD2, PCYOX1L, ASPN, CAPS2, LINC00963, HTR4, ZNF484,
WNK2, FGD3, C9orf78, TOR1A, TOR1B, FNBP1, KCTD16, NINJ1, SUSD3, CARD19, OGN, ANKHD1-EIF4EBP3, ANKHD1, OR13C5, ADRB2, OR5L2, OR5D13, FBP1, FBP2, PDGFRB, MIR2278, CSF1R, HMGXB3, TIGD6, SLC26A2,
GUSBP15, PTGES, AQP7P1, OR5T2, ARHGEF37, PCDHB3, PCDHB2, PCDHB1, PLK2, MIR4291, GPR107, AFAP1L1, PRRX2, PCDHB13, PCDHB12, PCDHB11, SLC4A9, FAM120AOS, KCNC2, LRRCC1, FAM120A2P, SDK1, PIP5K1B, SH3TC2, SMIM3,
CYSTM1, PFDN1, PPARGC1B, OR5D18, OR5D14, OR5L1, SULF2, POU4F3, ATXN7L3B, GPR151, CARMN, MIR143, MIR145, GRXCR2, MIR3074, MIR24-1, MIR27B, MIR23B, CSNK1A1, PCDHB18P, PCDHB19P, PCDHB14, PCDHB15, OR4P4, ECM2,
PCDHB16, PTGER4P2-CDK2AP2P2, FAM27B, PCDHB7, ABLIM3, PCDHB8, PCDHB4, PCDHB5, RXYLT1, PCDHAC2, FAM120A, NRG2, PCDHAC1, PCDHA12, PCDHA13, TRIM36, KICS2, HBEGF, KRR1, GLIPR1, NUTM2F, MIR548F3, ZNF169, PPP2R2B, BARX1,
OR5J2, PLAC8L1, PTPDC1, LOC100507377, PRELID2, TCERG1, OR5D16, OR13C2, MOCS2, TAF7, SLC25A2, SH3RF2, LOC257396, FANCC, PCDHGB8P, GABRA6, PCDHGC3, PCDHGC4, PCDHGC5, OR5AS1, NPY4R, PCDHGA8, PCDHGA2, PCDHGA3, PCDHGA1,
PCDHGA6, PCDHGA7, PCDHGA4, PCDHGA5, PCDHGB2, PCDHGB1, PCDHGB7, PCDHGB6, PCDHGB5, PCDHGB4, PCDHGA11, PCDHGA12, PCDHGB3, PCDHGA10, PCDHGA9, GABRB2, PCDHB9, PCDHB10, PCDHB17P, PCDHB6, TRIM51, LOC220729, HNRNPA1P33, MIRLET7F1, MIRLET7A1,
MIRLET7D, LINC02603, LARS1, OR8H3, RBM27, PDE6A, FST, NDUFS4, SLC44A1, OR8H2, OR8I2, LOC100132077, FAM74A4, ANKRD20A1, NUDCD2, CCNG1, TBC1D3B, RPL7A, ADAMTS13, SURF1, SURF2, SURF4, MED22, SNORD36A, SNORD36C,
SNORD36B, STKLD1, SNORD24, REXO4, PHF2, OR8J3, OR8K5, GTF2H2B, SMA4, SMN2, SMN1, SERF1A, SERF1B, GABRG2, OCLN, FAM234A, ARHGDIG, RGS11, COMMD10, FAM86B2, FAM163B, MYMK, CACFD1, SLC2A6, ADAMTSL2,
GTF2H2, LOC647859, HMMR, SLC71A2, MAT2B, SURF6, OR5I1, MPG, ASTN2, ZNF285, SRGAP1, OR10AG1, PDIA2, GABRA1, GNAQ, PELO, AOPEP, DBH, OR5F1, C12orf56, PRR35, MIR3176, VHL, NME4, PGAP6,
LOC100134368, TUBA3D, AXIN1, MIR5587, DECR2, LINC00235, CAPN15, MIR4669, IRAK2, OR7E5P, LOC642366, ITGA2, USP15, ITGA1

Low copy number (1034):
PMF1, PMF1-BGLAP, LOC100129138, PNPLA1, LOC100288814, IFFO2, SCLT1, MIR4678, MINPP1, CDK19, ARNT, PBX1, PAPSS2, TAF3, PLXNC1, WWC3, CLCN3, BANP, COLEC12, PLA2G4A, GPR143, RNF220, NAV3, LINC01107, RBFOX3,
MAPK10, DAB1, TNFRSF11A, RNPEPL1, PP14571, MIR149, LOC150935, ASB1, MIR4441, AFTPH, HDLBP, PDCD1, RTP5, ATG4B, SEPTIN2, BOK, THAP4, STK25, AGXT, MAB21L4, LOC200772, CAPN10, DUSP28, GPR35, OR6B2,
OR6B3, PRR21, ESPNL, LOC643387, SCLY, PER2, HES6, LOC151174, IFT54, TWIST2, FLJ43879, MIR2467, MIR4269, ANO7, GAL3ST2, D2HGDH, NEU4, CPNE5, CSRP1, DLG2, GPC1, MIR4786, COPS9, NDUFA10, ILKAP,
KLHL30, MGC16025, PTEN, KLLN, EPSTI1, TMEM132D, PPP1R7, ING5, DTYMK, MTERF4, KIF1A, MIR4440, ATAD1, OTOS, AQP12B, AQP12A, RAMP1, UBE2F, ANKMY1, ADGRB3, SCML4, CTSO, SCN3B, FARP2, CTBP1,
SMOC2, UBE2F-SCLY, PTPRK, CFL1P1, GRAP, PASK, TPO, MIP, SPRYD4, GLS2, CNPY2, IL23A, PAN2, APOF, STAT2, UNC5C, PRIM1, NACA, PTGES3, ATP5F1B, BAZ2A, SNORD59B, SNORD59A, TIMELESS, RBMS2,
BOK-AS1, PA2G4, ZC3H10, RPL41, COQ10A, CS, ESYT1, MYL6, MYL6B, RNF41, NABP2, SLC39A5, RAB5B, SUOX, PMEL, CDK2, DGKA, ARHGAP6, PYM1, PXN-AS1, PXN, PLA2G1B, SIRT4, MMP19, BICDL1,
PIWIL1, EID3, TXNRD1, DNAJC14, TMEM198B, ORMDL2, SARNP, GDF11, CD63, RDH5, RPLP0, RAB35, ITGA7, BLOC1S1, BLOC1S1-RDH5, TMT1B, RAN, TAC3, RPS26, ANKRD52, SMARCC2, IKZF4, HSD17B6, ERBB3, SNED1,
MSI1, MIR1178, PRKAB1, RPL6, OR6C75, OR6C65, OR6C76, OR6C2, OR2AP1, CIMIP6, OR6C70, OR6C68, OR6C4, NFKBIE, SLC29A1, MIR4647, SLC35B2, TMEM151B, HSP90AB1, MIR4498, RFC5, AVIL, TSFM, METTL1, EEF1AKMT3,
STX2, PEBP1, OAS1, CFAP73, SLC8B1, DDX54, RITA1, DRC10, TPCN1, PGM5P2, LHX5, MYO1A, NAB2, NEMP1, STAT6, SHMT2, COXFA4L2, MIR1228, R3HDM2, STAC3, LRP1, NXPH4, ZBTB39, ACKR5, SDSL,
SDS, COX6A1, TRIAP1, GATC, SRSF9, DYNLL1, NRAV, HRK, MIR4472-2, MIR4642, SPATS1, NAA25, ERP29, TMEM116, TRAFD1, CALCOCO1, MIR196A2, HOXC13-AS, HOTAIR, HOXC11, HOXC10, HOXC13, HOXC12, WWC1, OR6C3,
OR9K2, HNF1A-AS1, HNF1A, DRC5, SHROOM2, AGAP2, TSPAN31, ACADS, AGAP2-AS1, CDK4, MIR4700, UNC119B, MLEC, WSB2, MIR26A2, DTX3, MARCHF9, B4GALNT1, ARHGEF25, SLC26A10P, VSIG10, MRPL14, TMEM63B, CAPN11, OAS3,
DTX1, RPH3A, OAS2, ARHGAP9, RASAL1, PLBD2, SUDS3, INHBE, PHETA1, RDH16, SDR9C7, POP5, RNF10, DISP1, HSPB8, STK32B, MAP1LC3B2, LINC00173, CDC5L, TBL1X, ADAM1A, LINC01257, FZD10, FZD10-AS1, NPFF,
TARBP2, AMHR2, PRR13, MAP3K12, ATF7, CAMKK2, LOC100652999, SP7, SLC61A1, HNRNPA1, NFE2, LOC100240734, LINC02381, CBX5, MIR3198-2, COPZ1, MIR148B, HOXC9, HOXC8, HOXC6, USP30-AS1, OR6C74, OR6C6, OR10A7, OASL,
AARS2, BCL11B, ITGA5, ZNF385A, GPR84, CABP1, GTSF1, ZNF84, LOC100506844, ATP23, ZNF140, CTDSP2, PIP4K2C, PGK2, CRISP3, CRISP2, SLC44A5, FBXO21, HECTD4, GLYATL3, RHAG, C6orf141, DCTN2, MBD6, INHBC,
ATP5MC2, DDIT3, MARS1, SH2B3, CUX2, LRIG3, COQ5, ALKBH2, ITGB7, CSAD, ZNF740, RARG, IGFBP6, SHISA6, PCBP2, TMEM233, SPRING1, LINC03040, MAPKAPK5-AS1, ALDH2, LOC100190940, NETO1, TBX3, P2RX4, SP1,
AAAS, MYG1, PFDN5, ESPL1, LOC100240735, SMUG1, MIR615, HOXC5, HOXC4, IL17F, USP30, IL17A, MIR206, MIR133B, SPPL3, FLJ12825, OS9, LOC730101, EFHC1, PAQR8, GCN1, MCM3, MUCL1, GLYCAM1, DCD,
LACRT, NCKAP1L, PPP1R1A, PDE1B, CYP27B1, RHEBL1, GSTA7P, MRPS10, GUCA1B, PTPN11, KCNH3, MCRS1, FAM186B, MMUT, TUBA1C, CENPQ, SPATS2, LOC100335030, PRPH, TUBA1A, DNAJC22, NOS1, TROAP, C1QL4, CRISP1,
GLI1, MYL2, VHRT, ENPP5, ENPP4, CCDC60, MIR620, OR12D2, OR11A1, OR14J1, OR5V1, OR12D3, OR10C1, TRIM27, LOC401242, LOC100129636, ZNF311, OR2W1, OR2B3, FOXN4, UNG, DEFB133, DEFB114, DEFB112, DEFB113,
DEFB110, TAMALIN, ATG101, ACVR1B, KCTD10, SMARCD1, ASIC1, GPD1, LOC283332, AQP2, AQP6, AQP5, RACGAP1, BCDIN3D-AS1, BCDIN3D, OR2J3, SNORA49, PLA2G7, ANKRD66, SLC25A27, TDRD6, LINC00934, MAPKAPK5, KRT3, KRT1,
KRT2, KRT76, ANAPC5, TBX5, TBX5-AS1, RNFT2, LOC100130238, EP400P1, DDX51, GALNT9, NOC4L, KRT18, VEGFA, RSPH9, MRPS18A, GTPBP2, MAD2L1BP, PHF20L1, P2RX7, OR10P1, KRT6B, KRT6C, KRT6A, KRT5, KRT74,
KRT73, KRT72, TFAP2D, LOC728554, OR6C1, SVOP, DAO, NEUROD4, C12orf43, RND1, PRKAG1, KMT2D, WNT10B, DDN, DDX23, CACNB3, MIR4701, ADCY6, CCNT1, SPMIP11, SNORA2B, GUCA1A, FRS3, TOMM6, PRICKLE4,
PGC, DHH, FMNL3, TMPRSS12, PRPF40B, CSRNP2, LMBR1L, TUBA1B, KIF5A, ADGRF5, LRCOL1, MIR4641, SLC16A7, TFEB, TMBIM6, OR2H1, PPP1CC, MIR1293, LIMA1, CERS5, COX14, FIGNL2, ANKRD33, NR4A1, SOAT2,
MMAB, UBE3B, TESPA1, FBXW8, LOC283335, KRT7, LINC00592, GIT2, KRT79, KRT78, KRT81, KRT77, ACAD10, FBRSL1, MEP1A, TJAP1, POLH, XPO5, POLR1C, LRRC73, DLK2, YIPF3, HVCN1, TCTN1, KRT71,
TFAP2B, SNORD67, MIR5582, ETV7, FICD, ISCU, SART3, CORO1C, SELPLG, TMEM119, BNIP5, TBCC, ATP6V0CP3, BICRAL, PEX39, RPL7L1, DNPH1, TTBK1, ZNF318, SLC22A7, CRIP3, ZNF10, TRAM2, ANAPC7, RAD9B,
ARPC3, ATP2A2, GPN3, VPS29, FAM216A, FKBP11, GABBR1, HLA-F, UBD, WNT1, ARF3, ANP32D, LYLDT1, LALBA, OR8S1, SNORA2C, KANSL2, SNORA2A, MIR1291, LETMD1, TMT1A, LOC554223, HCG4, HIGD1C, BYSL,
MED20, IFT81, C12orf76, ANKRD13A, GUSBP4, ADGRF1, NCR2, TREML3P, TREML5P, TREML4, TREM1, TREML1, TREM2, APOBEC2, OARD1, TSPO2, CCDC63, FOXP4, FAM186A, TAF8, KRT80, NCKAP5L, MAS1L, SLC4A8, ZKSCAN4,
ZSCAN26, NKAPL, ZSCAN9, TOB2P1, ZKSCAN3, SCAND3, ZSCAN31, GPX5, ZSCAN12, ZSCAN23, ADGRF4, OPN5, ADGRF2P, CLPSL2, MVK, FAIM2, CSTPP1, HLA-G, EP400, SFSWAP, MMP17, MIR586, PUS1, MLXIP, CDKN1A,
RAB44, APPL2, NOPCHAP1, CYP39A1, TMEM263, MIR4497, CRY1, RIC8B, FANCE, DEF6, RPL10A, ZNF76, FAM222A, FAM222A-AS1, TCHP, LINC01512, ZNF165, ZSCAN12P1, SRSF3, OR2B6, BRAP, KRT4, AMIGO2, MORN3, KRT82,
ZNF391, ZNF204P, ZNF184, VN1R10P, PPTC7, POM121L2, C12orf75, PXT1, LRP4-AS1, CHRM4, MIR4688, MDK, DGKZ, CREB3L1, CCDC167, RNF8, PIM1, SSH1, PRPH2, UBR2, PTK7, SRF, CUL9, DRC2, ZNF641,
MOG, ZFP57, ZNF26, KIFC1, ZBTB9, DAZAP2, BIN2, POU6F1, TFCP2, SLC11A2, USP49, TWF1, DAXX, PFDN6, RGL2, ZBTB22, TAPBP, FBXO9, STK38, SMIM29, HMGA1, NUDT3, RPS10, MIR1275, RPS10-NUDT3,
TMEM14A, OR2B2, NFYA, UNC5CL, KLC4, KLHDC3, GNMT, CNPY3, PTCRA, MEA1, RRP36, PPP2R5D, PEX6, CUL7, MRPL2, LINC02874, RUNX2, ZKSCAN8, TRERF1, LHFPL5, SRPK1, SCN8A, GPX6, MED13L, PGBD1,
PRSS16, ACVRL1, MIR5690, ARMC12, ORAI1, CMTR1, SPDEF, ULK1, PACSIN1, MIR3925, ZNF605, DIABLO, B3GNT4, TCP11L2, VPS33A, MTERF2, MIR5188, UBC, DHX37, TRPV4, TEAD3, LOC100505978, CELA1, SCUBE3, KRT86,
TDRG1, GLTP, EIF4B, LINC01012, ZSCAN16, PCED1B-AS1, PCED1B, MIR4698, H4C9, H2BC11, H2BC12, H2AC12, H2AC11, MIR3143, PSMD9, LINC01016, LEMD2, MLN, H3C12, H2BC17, H2AC17, SETD1B, LINC01089, PPIL1, RNF34,
P2RX2, TREML2, WDR46, B3GALT4, RPS18, ZNF268, CKAP5, ZNF408, MIR3160-1, MIR3160-2, UQCC2, YAF2, TBC1D22B, TMEM217, H1-5, H2AC16, TNFRSF21, PAH, LINC00485, H3C10, LOC100131289, H2BC13, H2BC14, H2AC13, H2AC14,
H4C11, H4C12, H2BC15, H2AC15, IFITM4P, LINC01015, PUS7L, C6orf132, RPAP3, PHF1, CUTA, MIR5004, LINC00336, GGNBP1, BAK1, SMAGP, CLPS, IRAK4, ABCC10, GCM1, CILK1, GSTA4, SNRPC, GNPTAB, ASCL1,
TCP11, GALNT6, CLPSL1, IL31, MAPK13, LOC100270746, PTCHD4, FREY1, WASHC4, PEX16, LARGE2, CKAP4, TULP1, PPARD, ZCRB1, LINC00951, FLOT1, IER3, TUBB, BCL7A, MDC1, BRPF3, MIR3922, RFLNA, HPD,
RPS16P5, MIR5685, H4C13, H3C11, RHOF, MOCS1, C6orf89, COL11A2, RXRB, HLA-DPA1, MIR219A1, HSD17B8, HCG25, VPS52, SLC39A7, RING1, AACS, PKHD1, ILRUN, F2, ARHGAP1, ITPR3, RIMBP2, PLCL1, HIP1R,
HCAR3, HCAR1, DENR, CCDC62, DRAM1, PI16, SNORD32B, OR2H2, SYCP3, CLIP1-AS1, HLA-F-AS1, CLIP1, LINC00939, SYNGAP1, ENDOU, ELOVL5, TAF11, BLTP3A, MAPK8IP1, HCFC2, CRY2, LINC00943, ATAT1, C6orf136, DHX16,
NRM, PPP1R18, SLC26A8, HLA-DMB, MAPK14, DBX2, LARP4, PRDM4, ASCL4, PWP1, WSCD2, LOC728739, NBPF4, LRRC43, TMEM120B, SLC41A2, CIT, NUAK1, ALDH1L2, RFX4, LOC100287944, ATF1, KRT8, ALG10B, LRP4,
HLA-DOA, BRD2, KLHL31, ATG13, MTCH1, VPS37B, HCAR2, SPIC, WASHC3, HLA-DQA2, IGF1, CMKLR1, SLC15A4, ABCD2, ZCCHC8, HLA-DMA, CCND3, KIF21A, TDG, HSP90B1, UQCC6, MIR3652, NFYB, GLT8D2, NT5DC3,
ADCY10P1, C12orf42, GXYLT1, RACGAP1P1, DIP2B, SRRM4, GTF2H4, SFTA2, VARS2, MIR4640, DDR1, MUC21, KCNK16, LRRK2, KCNK17, PGAM5, HARBI1, AMBRA1, LRRC1, KDM2B, FGD2, GRM4, RSRC2, REDIC1, UTP20,
ARL1, SLC17A8, PMCH, MYBPC1, NUP37, LOC100128554, SLC38A2, SLC48A1, ANKS1A
